# mRNA CDS binding (GO:1990715)

Organism: Mus musculus
Source: miEAA, GO Annotations indirect mature

microRNAs (4):
- mmu-miR-190a-5p
- mmu-miR-9-5p
- mmu-miR-15a-5p
- mmu-miR-362-5p
